# 15892885-tableS1c

Organism: Homo sapiens
Source: Harmonizome dataset GeneSigDB Published Gene Signatures
Set type: PubMedID
Association: gene-PubMedID associations by PubMedID of publication reporting gene signature
Measurement: association by data aggregation

Genes (90):
- ACTN1 (actinin alpha 1)
- ACY1 (aminoacylase 1)
- ALDH2 (aldehyde dehydrogenase 2 family member)
- ANXA2 (annexin A2)
- APRT (adenine phosphoribosyltransferase)
- ARHGAP8 (Rho GTPase activating protein 8)
- ATXN2L (ataxin 2 like)
- BCAM (basal cell adhesion molecule (Lutheran blood group))
- CALM1 (calmodulin 1)
- CAV1 (caveolin 1)
- CAVIN1 (caveolae associated protein 1)
- CBX7 (chromobox 7)
- CDC42EP4 (CDC42 effector protein 4)
- CHRDL1 (chordin like 1)
- CNKSR1 (connector enhancer of kinase suppressor of Ras 1)
- CSRP1 (cysteine and glycine rich protein 1)
- DDHD2 (DDHD domain containing 2)
- DNPH1 (2'-deoxynucleoside 5'-phosphate N-hydrolase 1)
- DPYSL3 (dihydropyrimidinase like 3)
- DSTN (destrin, actin depolymerizing factor)
- DUSP3 (dual specificity phosphatase 3)
- EIF4EBP3 (eukaryotic translation initiation factor 4E binding protein 3)
- EMP3 (epithelial membrane protein 3 (MAM blood group))
- ERBB3 (erb-b2 receptor tyrosine kinase 3)
- FAM168B (family with sequence similarity 168 member B)
- FERMT2 (FERM domain containing kindlin 2)
- FKBP4 (FKBP prolyl isomerase 4)
- FLNC (filamin C)
- GJA1 (gap junction protein alpha 1)
- GJB1 (gap junction protein beta 1)
- H3-3A (H3.3 histone A)
- HMOX2 (heme oxygenase 2)
- IL6ST (interleukin 6 cytokine family signal transducer)
- LAGE3 (L antigen family member 3)
- LARGE1 (LARGE xylosyl- and glucuronyltransferase 1)
- LDHB (lactate dehydrogenase B)
- LHFPL2 (LHFPL tetraspan subfamily member 2)
- LIMK2 (LIM domain kinase 2)
- MAP1LC3B (microtubule associated protein 1 light chain 3 beta)
- MARCKSL1 (MARCKS like 1)
- MEIS2 (Meis homeobox 2)
- MEN1 (menin 1)
- MSN (moesin)
- MTX1 (metaxin 1)
- MXRA7 (matrix remodeling associated 7)
- MYH11 (myosin heavy chain 11)
- MYO9B (myosin IXB)
- NACC2 (NACC family member 2)
- NME1 (NME/NM23 nucleoside diphosphate kinase 1)
- NME2 (NME/NM23 nucleoside diphosphate kinase 2)
- NPTN (neuroplastin)
- OVOL2 (ovo like zinc finger 2)
- PAFAH1B1 (platelet activating factor acetylhydrolase 1b regulatory subunit 1)
- PALLD (palladin, cytoskeletal associated protein)
- PKP3 (plakophilin 3)
- PYCR1 (pyrroline-5-carboxylate reductase 1)
- RACK1 (receptor for activated C kinase 1)
- RAP1GAP (RAP1 GTPase activating protein)
- RARRES2 (retinoic acid receptor responder 2)
- RBPMS (RNA binding protein, mRNA processing factor)
- RGS10 (regulator of G protein signaling 10)
- RLIM (ring finger protein, LIM domain interacting)
- RPL27 (ribosomal protein L27)
- RPL28 (ribosomal protein L28)
- RPL29 (ribosomal protein L29)
- RPLP0 (ribosomal protein lateral stalk subunit P0)
- RPS17 (ribosomal protein S17)
- RPS18 (ribosomal protein S18)
- RPS28 (ribosomal protein S28)
- RPS7 (ribosomal protein S7)
- RTL8C (retrotransposon Gag like 8C)
- SH3GLB1 (SH3 domain containing GRB2 like, endophilin B1)
- SIM2 (SIM bHLH transcription factor 2)
- SLC25A10 (solute carrier family 25 member 10)
- SMARCD3 (SWI/SNF related BAF chromatin remodeling complex subunit D3)
- SMPDL3B (sphingomyelin phosphodiesterase acid like 3B)
- SND1 (staphylococcal nuclease and tudor domain containing 1)
- SNORA62 (small nucleolar RNA, H/ACA box 62)
- SNORA64 (small nucleolar RNA, H/ACA box 64)
- SYNM (synemin)
- TACC1 (transforming acidic coiled-coil containing protein 1)
- TGFB3 (transforming growth factor beta 3)
- TLN1 (talin 1)
- TPM1 (tropomyosin 1)
- TPM2 (tropomyosin 2)
- TTLL12 (tubulin tyrosine ligase like 12)
- TUBA1A (tubulin alpha 1a)
- UAP1 (UDP-N-acetylglucosamine pyrophosphorylase 1)
- UCK2 (uridine-cytidine kinase 2)
- ZCCHC24 (zinc finger CCHC-type containing 24)

Study: PMID:15892885
Link: http://genesigdb.org/genesigdb/signaturedetail.jsp?signatureId=15892885-tableS1c
